Pongo abelii: curated Gene Ontology annotations (part 3 of 20)
Source: UniProt-GOA
Evidence codes: IC inferred by curator; IDA direct assay; ISS sequence or structural similarity; NAS non-traceable author statement; ND no data

cerebellar molecular layer morphogenesis (biological process, GO:0021687)
- ZNF365 (Protein ZNF365): involved in, ISS

cerebellum development (biological process, GO:0021549)
- FAIM2: involved in, ISS

cerebral cortex cell migration (biological process, GO:0021795)
- FGF13 (Fibroblast growth factor 13): involved in, ISS

cerebral cortex development (biological process, GO:0021987)
- PALS1: involved in, ISS

chemical synaptic transmission (biological process, GO:0007268)
- SYT10 (Synaptotagmin-10): involved in, ISS

chiasma assembly (biological process, GO:0051026)
- RNF212B (E3 ubiquitin-protein ligase RNF212B): involved in, ISS

chloride transmembrane transport (biological process, GO:1902476)
- CFTR: involved in, ISS
- DKFZp469M0716 (Anion exchange protein): involved in, ISS
- GABRG2: involved in, ISS
- KCNK1 (Potassium channel subfamily K member 1): involved in, ISS

chloride transport (biological process, GO:0006821)
- PACC1 (Proton-activated chloride channel): involved in, ISS
- DKFZp469M0716: involved in, ISS

cholesterol biosynthetic process (biological process, GO:0006695)
- INSIG2: involved in, ISS
- LBR (Delta(14)-sterol reductase LBR): involved in, ISS

cholesterol homeostasis (biological process, GO:0042632)
- NFE2L1: involved in, ISS PMID:29149604
- LDAH (Lipid droplet-associated hydrolase): involved in, ISS
- LAMTOR1: involved in, ISS

cholesterol metabolic process (biological process, GO:0008203)
- GBA1: involved in, ISS

choline metabolic process (biological process, GO:0019695)
- ENPP6 (Glycerophosphocholine cholinephosphodiesterase ENPP6): involved in, ISS

choline transport (biological process, GO:0015871)
- SLC35F5 (Solute carrier family 35 member F5): involved in, ISS
- SLC44A2 (Choline transporter-like protein 2): involved in, ISS
- SLC22A2: involved in, ISS

chondrocyte development (biological process, GO:0002063)
- BMPR1B (Serine/threonine-protein kinase receptor): involved in, ISS

chondrocyte differentiation (biological process, GO:0002062)
- MEF2C: involved in, ISS
- CREB3L2: involved in, ISS
- SLC39A14: acts upstream of, ISS
- SOX6: involved in, ISS
- TGFB1: involved in, ISS

chondroitin sulfate proteoglycan biosynthetic process (biological process, GO:0050650)
- SLC35B2 (Adenosine 3'-phospho 5'-phosphosulfate transporter 1): involved in, ISS
- UGDH: involved in, ISS

chromatin organization (biological process, GO:0006325)
- BANF1 (Barrier-to-autointegration factor): involved in, ISS
- DHX9: involved in, ISS

chromatin remodeling (biological process, GO:0006338)
- Q5R9Q8 (Bombesin receptor-activated protein C6orf89 homolog): involved in, ISS
- BRCC3: involved in, ISS
- MIER1 (Mesoderm induction early response protein 1): involved in, ISS
- BMI1 (Polycomb complex protein BMI-1): involved in, ISS
- NUDT5: involved in, ISS
- SUDS3 (Sin3 histone deacetylase corepressor complex component SDS3): involved in, ISS

chromosome localization (biological process, GO:0050000)
- BIRC5: involved in, ISS

chromosome segregation (biological process, GO:0007059)
- CCDC86 (Coiled-coil domain-containing protein 86): involved in, ISS
- BEX4 (Protein BEX4): involved in, ISS
- SRPK1 (SRSF protein kinase 1): involved in, ISS

ciliary transition zone assembly (biological process, GO:1905349)
- CCDC66 (Coiled-coil domain-containing protein 66): involved in, ISS

cilium assembly (biological process, GO:0060271)
- MACIR (Macrophage immunometabolism regulator): involved in, ISS
- MKKS (Molecular chaperone MKKS): involved in, ISS
- ATP6V0D1: involved in, ISS
- SNAP29: involved in, ISS
- POC1B: involved in, ISS
- TMEM231 (Transmembrane protein 231): involved in, ISS
- RFX2: involved in, ISS
- KIF3A: involved in, ISS
- ARMC9 (LisH domain-containing protein ARMC9): involved in, ISS
- SEPTIN7 (Septin-7): involved in, ISS
- SEPTIN2 (Septin-2): involved in, ISS
- CCDC66: involved in, ISS
- EHD1: involved in, ISS
- ARL3: involved in, ISS
- PLK4: involved in, ISS
- ATP6V1D (V-type proton ATPase subunit D): involved in, ISS
- RAB8A: involved in, ISS
- STK36: involved in, ISS
- TBC1D31 (TBC1 domain family member 31): involved in, ISS

cilium disassembly (biological process, GO:0061523)
- CCDC66: involved in, ISS
- RRP7A (Ribosomal RNA-processing protein 7 homolog A): involved in, ISS

cilium movement (biological process, GO:0003341)
- CFAP251 (Cilia- and flagella-associated protein 251): involved in, ISS

circadian regulation of gene expression (biological process, GO:0032922)
- PRMT5: involved in, ISS
- HDAC3: involved in, ISS
- HDAC1 (Histone deacetylase 1): involved in, ISS
- CSNK1D (Casein kinase I isoform delta): involved in, ISS
- BHLHE40 (Class E basic helix-loop-helix protein 40): involved in, ISS
- PPP1CB (Serine/threonine-protein phosphatase PP1-beta catalytic subunit): involved in, ISS
- BMAL1 (Basic helix-loop-helix ARNT-like protein 1): involved in, ISS
- CLOCK (Circadian locomoter output cycles protein kaput): involved in, ISS
- ID2: involved in, ISS
- NUDT12: involved in, ISS
- RORC: involved in, ISS

circadian rhythm (biological process, GO:0007623)
- NDUFA9 (NADH dehydrogenase [ubiquinone] 1 alpha subcomplex subunit 9, mitochondrial): involved in, ISS
- NONO (Non-POU domain-containing octamer-binding protein): involved in, ISS
- BHLHE40: involved in, ISS
- SUV39H1 (Histone-lysine N-methyltransferase SUV39H1): involved in, ISS

clathrin coat assembly (biological process, GO:0048268)
- FCHO2 (F-BAR domain only protein 2): involved in, ISS

clathrin coat disassembly (biological process, GO:0072318)
- HSPA8 (Heat shock cognate 71 kDa protein): involved in, IDA PMID:8524399

clathrin-dependent endocytosis (biological process, GO:0072583)
- CANX (Calnexin): involved in, ISS
- FCHO2: involved in, ISS

cleavage furrow formation (biological process, GO:0036089)
- RHOA: involved in, ISS

closure of optic fissure (biological process, GO:0061386)
- PHACTR4: involved in, ISS

co-transcriptional mRNA 3'-end processing, cleavage and polyadenylation pathway (biological process, GO:0180010)
- NUDT21 (Cleavage and polyadenylation specificity factor subunit 5): involved in, ISS
- CPSF6 (Cleavage and polyadenylation specificity factor subunit 6): involved in, ISS

cobalamin transport (biological process, GO:0015889)
- TCN2 (Transcobalamin-2): involved in, ISS

cochlea morphogenesis (biological process, GO:0090103)
- HPN: involved in, ISS

collagen biosynthetic process (biological process, GO:0032964)
- PLOD1 (Procollagen-lysine,2-oxoglutarate 5-dioxygenase 1): involved in, ISS

collagen fibril organization (biological process, GO:0030199)
- TGFB2: involved in, ISS
- LOXL2 (Lysyl oxidase homolog 2): involved in, ISS

commissural neuron axon guidance (biological process, GO:0071679)
- NELL2 (Protein kinase C-binding protein NELL2): involved in, ISS

complement activation (biological process, GO:0006956)
- C7 (Complement component C7): involved in, ISS

complement activation, GZMK pathway (biological process, GO:0160257)
- C7: involved in, ISS

complement activation, classical pathway (biological process, GO:0006958)
- C1R (Complement C1r subcomponent): involved in, ISS

constitutive heterochromatin formation (biological process, GO:0140719)
- ZNF512 (Zinc finger protein 512): involved in, ISS

conversion of seryl-tRNAsec to selenocys-tRNAsec (biological process, GO:0001717)
- SEPSECS (O-phosphoseryl-tRNA(Sec) selenium transferase): involved in, ISS

copper ion import (biological process, GO:0015677)
- SLC31A1: involved in, ISS

copper ion transport (biological process, GO:0006825)
- SLC31A1: involved in, ISS

cortical actin cytoskeleton organization (biological process, GO:0030866)
- MISP: involved in, ISS

cotranslational protein targeting to membrane (biological process, GO:0006613)
- TRAM1 (Translocating chain-associated membrane protein 1): involved in, ISS
- SEC61A1 (Protein transport protein Sec61 subunit alpha isoform 1): involved in, ISS

creatine transmembrane transport (biological process, GO:0015881)
- SLC16A9: involved in, ISS

creatinine metabolic process (biological process, GO:0046449)
- MME: involved in, ISS

cytokine-mediated signaling pathway (biological process, GO:0019221)
- JAK2: involved in, ISS

cytolysis in another organism (biological process, GO:0051715)
- GBP1 (Guanylate-binding protein 1): involved in, ISS

cytoplasmic actin-based contraction involved in cell motility (biological process, GO:0060327)
- SHTN1: involved in, ISS

cytoplasmic microtubule organization (biological process, GO:0031122)
- CHP1: involved in, ISS
- RHOA: involved in, ISS

cytoplasmic stress granule assembly (biological process, GO:0034063)
- G3BP2 (Ras GTPase-activating protein-binding protein 2): involved in, ISS
- CIRBP (Cold-inducible RNA-binding protein): involved in, ISS
- DAZAP2 (DAZ-associated protein 2): involved in, ISS
- FMR1: involved in, ISS
- G3BP1 (Ras GTPase-activating protein-binding protein 1): involved in, ISS
- OGFOD1: involved in, ISS
- YTHDF3 (YTH domain-containing family protein 3): involved in, ISS

cytoplasmic translation (biological process, GO:0002181)
- RPS29 (Small ribosomal subunit protein uS14): involved in, ISS
- RPL10 (Large ribosomal subunit protein uL16): involved in, ISS
- SARS1 (Serine--tRNA ligase, cytoplasmic): involved in, ISS

cytoplasmic translational initiation (biological process, GO:0002183)
- EIF2S3 (Eukaryotic translation initiation factor 2 subunit 3): involved in, ISS PMID:31836389
- EIF2B1 (Translation initiation factor eIF2B subunit alpha): involved in, ISS PMID:27023709
- EIF2S2 (Eukaryotic translation initiation factor 2 subunit 2): involved in, ISS PMID:31836389

cytoskeleton organization (biological process, GO:0007010)
- SH3BGRL3 (SH3 domain-binding glutamic acid-rich-like protein 3): involved in, ISS
- DKFZp459C1015: involved in, ISS
- DPYSL2 (Dihydropyrimidinase-related protein 2): involved in, ISS

cytosol to ERGIC protein transport (biological process, GO:0106273)
- TMED10: involved in, ISS

cytosolic ribosome assembly (biological process, GO:0042256)
- SBDS: involved in, ISS
- ZNF574 (Zinc finger protein 574): involved in, ISS

cytotoxic T cell degranulation (biological process, GO:0043316)
- VAMP8: involved in, ISS

dGMP metabolic process (biological process, GO:0046054)
- NT5C2: involved in, ISS

dTMP biosynthetic process (biological process, GO:0006231)
- SHMT1: involved in, ISS

dUTP biosynthetic process (biological process, GO:0006229)
- CDADC1 (dCTP deaminase): involved in, ISS

daunorubicin metabolic process (biological process, GO:0044597)
- AKR1C3: involved in, ISS

de novo centriole assembly involved in multi-ciliated epithelial cell differentiation (biological process, GO:0098535)
- PLK4: involved in, ISS

deadenylation-dependent decapping of nuclear-transcribed mRNA (biological process, GO:0000290)
- PATL1: involved in, ISS

decidualization (biological process, GO:0046697)
- DCAF13 (DDB1- and CUL4-associated factor 13): involved in, ISS

defense response to Gram-negative bacterium (biological process, GO:0050829)
- MPEG1: involved in, ISS
- UMOD: involved in, ISS

defense response to Gram-positive bacterium (biological process, GO:0050830)
- MPEG1: involved in, ISS

defense response to bacterium (biological process, GO:0042742)
- MPEG1: involved in, ISS
- GBP1: involved in, ISS
- GBP6: involved in, ISS (occurs in macrophage)

defense response to protozoan (biological process, GO:0042832)
- GBP1: involved in, ISS

defense response to virus (biological process, GO:0051607)
- DKFZp459F079: involved in, ISS
- RNF185 (E3 ubiquitin-protein ligase RNF185): involved in, ISS
- RSAD2: involved in, ISS
- DHX15 (ATP-dependent RNA helicase DHX15): involved in, ISS

definitive erythrocyte differentiation (biological process, GO:0060318)
- CDK5RAP3: involved in, ISS

dehydroascorbic acid transport (biological process, GO:0070837)
- DKFZp469O1635: involved in, ISS

dendrite arborization (biological process, GO:0140059)
- ZNF365: involved in, ISS

dendrite morphogenesis (biological process, GO:0048813)
- MEF2A: involved in, ISS
- ABITRAM (Protein Abitram): involved in, ISS
- FARP1 (FERM, ARHGEF and pleckstrin domain-containing protein 1): involved in, ISS
- CTNNA2: involved in, ISS

dendritic cell antigen processing and presentation (biological process, GO:0002468)
- MPEG1: involved in, ISS

dendritic cell migration (biological process, GO:0036336)
- EPS8: involved in, ISS

dendritic spine development (biological process, GO:0060996)
- CAMK2A: involved in, ISS

dendritic spine maintenance (biological process, GO:0097062)
- PICK1: involved in, ISS

dendritic spine morphogenesis (biological process, GO:0060997)
- ZNF365: involved in, ISS

dendritic spine organization (biological process, GO:0097061)
- PICK1: involved in, ISS

deoxynucleotide transport (biological process, GO:0030302)
- SLC25A19 (Mitochondrial thiamine pyrophosphate carrier): NOT involved in, ISS

deoxyribonucleotide biosynthetic process (biological process, GO:0009263)
- RRM1 (Ribonucleoside-diphosphate reductase large subunit): involved in, ISS

dephosphorylation (biological process, GO:0016311)
- DUSP3 (Dual specificity protein phosphatase 3): involved in, ISS
- DUSP18 (Dual specificity protein phosphatase 18): involved in, ISS

desmosome assembly (biological process, GO:0002159)
- CDH1 (Cadherin-1): involved in, ISS

detection of hypoxia (biological process, GO:0070483)
- TGFB3: involved in, ISS

detection of mechanical stimulus involved in sensory perception of sound (biological process, GO:0050910)
- PDZD7: acts upstream of or within, ISS
- HPN: involved in, ISS

developmental process (biological process, GO:0032502)
- IL11RA (Interleukin-11 receptor subunit alpha): involved in, ISS

diadenosine tetraphosphate biosynthetic process (biological process, GO:0015966)
- GARS1 (Glycine--tRNA ligase): involved in, ISS

digestion (biological process, GO:0007586)
- AKR1C1: involved in, ISS

dipeptide transmembrane transport from lysosomal lumen to cytosol (biological process, GO:0141204)
- MFSD1 (Lysosomal dipeptide transporter MFSD1): involved in, ISS

distal tubule morphogenesis (biological process, GO:0072156)
- KLHL3 (Kelch-like protein 3): involved in, ISS

dolichol-linked oligosaccharide biosynthetic process (biological process, GO:0006488)
- ALG6 (Dolichyl pyrophosphate Man9GlcNAc2 alpha-1,3-glucosyltransferase): involved in, ISS
- ALG1 (Chitobiosyldiphosphodolichol beta-mannosyltransferase): involved in, ISS
- ALG11 (GDP-Man:Man(3)GlcNAc(2)-PP-Dol alpha-1,2-mannosyltransferase): involved in, ISS

dopaminergic neuron differentiation (biological process, GO:0071542)
- NR4A2: involved in, ISS

dorsal/ventral pattern formation (biological process, GO:0009953)
- AIDA (Axin interactor, dorsalization-associated protein): involved in, ISS

double-strand break repair (biological process, GO:0006302)
- NBN: involved in, ISS
- BRCC3: involved in, ISS
- RNF8: involved in, ISS
- BABAM2 (BRISC and BRCA1-A complex member 2): involved in, ISS
- KAT5: involved in, ISS
- DDX1 (ATP-dependent RNA helicase DDX1): involved in, ISS
- BABAM1: involved in, ISS

double-strand break repair via classical nonhomologous end joining (biological process, GO:0097680)
- LIG4 (DNA ligase 4): involved in, ISS

double-strand break repair via homologous recombination (biological process, GO:0000724)
- ASTE1 (Single-strand DNA endonuclease ASTE1): involved in, ISS
- HTATSF1: involved in, ISS
- RPA1: involved in, ISS
- KAT5: involved in, ISS
- RPA2: involved in, ISS
- MORF4L1 (Mortality factor 4-like protein 1): involved in, ISS

double-strand break repair via nonhomologous end joining (biological process, GO:0006303)
- ASTE1: involved in, ISS
- RNF8: involved in, ISS

early endosome to late endosome transport (biological process, GO:0045022)
- BECN1: involved in, ISS
- SNX16 (Sorting nexin-16): involved in, ISS
- WDR91 (WD repeat-containing protein 91): involved in, ISS
- AKTIP (AKT-interacting protein): involved in, ISS
- RAB7A (Ras-related protein Rab-7a): involved in, ISS
- FHIP1B (FHF complex subunit HOOK-interacting protein 1B): involved in, ISS

elastic fiber assembly (biological process, GO:0048251)
- FBLN5 (Fibulin-5): involved in, ISS

embryonic brain development (biological process, GO:1990403)
- TBC1D23: involved in, ISS
- RPL10: involved in, ISS

embryonic digestive tract development (biological process, GO:0048566)
- TGFB2: involved in, ISS

embryonic digestive tract morphogenesis (biological process, GO:0048557)
- ID2: involved in, ISS

embryonic morphogenesis (biological process, GO:0048598)
- FLRT3: involved in, ISS

embryonic pattern specification (biological process, GO:0009880)
- SMAD5: involved in, ISS

endochondral bone morphogenesis (biological process, GO:0060350)
- BMPR2 (Bone morphogenetic protein receptor type-2): involved in, ISS
- BMPR1B: involved in, ISS

endochondral ossification (biological process, GO:0001958)
- MEF2C: involved in, ISS

endocrine pancreas development (biological process, GO:0031018)
- HNF1B (Hepatocyte nuclear factor 1-beta): involved in, ISS

endocytic recycling (biological process, GO:0032456)
- VPS35L (VPS35 endosomal protein-sorting factor-like): involved in, ISS
- VPS26C (Vacuolar protein sorting-associated protein 26C): involved in, ISS
- CMTM6 (CKLF-like MARVEL transmembrane domain-containing protein 6): involved in, ISS
- RAB14: involved in, ISS
- VPS53 (Vacuolar protein sorting-associated protein 53 homolog): involved in, ISS
- SNX4 (Sorting nexin-4): involved in, ISS
- SNX17 (Sorting nexin-17): involved in, ISS
- VPS29 (Vacuolar protein sorting-associated protein 29): involved in, ISS
- EHD1: involved in, ISS
- STX12 (Syntaxin-12): involved in, ISS
- EIPR1 (EARP and GARP complex-interacting protein 1): involved in, ISS
- STX6 (Syntaxin-6): involved in, ISS

endocytosis (biological process, GO:0006897)
- RAB5B (Ras-related protein Rab-5B): involved in, ISS
- RAB5C (Ras-related protein Rab-5C): involved in, ISS
- PIK3C2A (Phosphatidylinositol 4-phosphate 3-kinase C2 domain-containing subunit alpha): involved in, ISS
- EHD1: involved in, ISS
- DPYSL2: involved in, ISS

endodermal cell fate commitment (biological process, GO:0001711)
- PAF1: involved in, ISS
- RTF1 (RNA polymerase-associated protein RTF1 homolog): involved in, ISS
- LEO1 (RNA polymerase-associated protein LEO1): involved in, ISS

endodermal digestive tract morphogenesis (biological process, GO:0061031)
- ID2: involved in, ISS

endonucleolytic cleavage of tricistronic rRNA transcript (SSU-rRNA, 5.8S rRNA, LSU-rRNA) (biological process, GO:0000479)
- SDE2 (Splicing regulator SDE2): involved in, ISS

endoplasmic reticulum calcium ion homeostasis (biological process, GO:0032469)
- PSEN1: involved in, ISS
- CCDC47: involved in, ISS
- TMCO1: involved in, ISS

endoplasmic reticulum membrane fusion (biological process, GO:0016320)
- ATL1: involved in, ISS (part of endoplasmic reticulum tubular network membrane organization)

endoplasmic reticulum membrane organization (biological process, GO:0090158)
- STEEP1 (STING ER exit protein): involved in, ISS (part of endoplasmic reticulum to Golgi vesicle-mediated transport)
- REEP5 (Receptor expression-enhancing protein 5): involved in, ISS

endoplasmic reticulum organization (biological process, GO:0007029)
- CAV2: involved in, ISS

endoplasmic reticulum polarization (biological process, GO:0061163)
- SHTN1: involved in, ISS

endoplasmic reticulum to Golgi vesicle-mediated transport (biological process, GO:0006888)
- STEEP1: involved in, ISS
- TRAPPC4: involved in, ISS
- VAMP7: involved in, ISS PMID:16495485
- SAR1A: involved in, ISS
- NRBP1 (Nuclear receptor-binding protein): involved in, ISS
- MPPE1: involved in, ISS
- CNIH4 (Protein cornichon homolog 4): involved in, ISS
- SURF4 (Surfeit locus protein 4): involved in, ISS

endoplasmic reticulum tubular network formation (biological process, GO:0071787)
- ZFYVE27 (Protrudin): involved in, ISS
- ARL6IP1 (ADP-ribosylation factor-like protein 6-interacting protein 1): involved in, ISS

endoplasmic reticulum tubular network maintenance (biological process, GO:0071788)
- LNPK (Endoplasmic reticulum junction formation protein lunapark): involved in, ISS

endoplasmic reticulum tubular network membrane organization (biological process, GO:1990809)
- ATL1: involved in, ISS
- ARL6IP1: involved in, ISS

endoplasmic reticulum tubular network organization (biological process, GO:0071786)
- RAB10: involved in, ISS
- DMTN: involved in, ISS

endoplasmic reticulum unfolded protein response (biological process, GO:0030968)
- ASB11 (Ankyrin repeat and SOCS box protein 11): involved in, ISS
- DERL2: involved in, ISS
- CDK5RAP3: involved in, ISS

endosomal transport (biological process, GO:0016197)
- RAB5B: involved in, ISS
- RAB5C: involved in, ISS
- LAMTOR1: involved in, ISS
- RAB10: involved in, ISS

endosome organization (biological process, GO:0007032)
- SQSTM1: involved in, ISS
- LAMTOR1: involved in, ISS
- AKTIP: involved in, ISS
- FHIP1B: involved in, ISS

endosome to lysosome transport (biological process, GO:0008333)
- VAMP7: involved in, ISS PMID:10888671
- SNX16: involved in, ISS
- AKTIP: involved in, ISS
- MTM1 (Myotubularin): involved in, ISS
- FHIP1B: involved in, ISS

endosome to lysosome transport of low-density lipoprotein particle (biological process, GO:0090117)
- ARL8B: involved in, ISS

endosome to plasma membrane protein transport (biological process, GO:0099638)
- RAB7A: involved in, ISS

endothelial cell activation (biological process, GO:0042118)
- PRMT5: involved in, ISS
- TGFBR1: involved in, ISS

endothelial cell differentiation (biological process, GO:0045446)
- FSTL1 (Follistatin-related protein 1): involved in, ISS

endothelial cell migration (biological process, GO:0043542)
- FSTL1: involved in, ISS
- LOXL2: involved in, ISS

endothelial cell proliferation (biological process, GO:0001935)
- THAP1: involved in, ISS
- LOXL2: involved in, ISS

energy homeostasis (biological process, GO:0097009)
- PPARGC1A: involved in, ISS
- SGIP1 (SH3-containing GRB2-like protein 3-interacting protein 1): involved in, ISS
- PRKAA1: involved in, ISS
- PRKAA2: involved in, ISS
- FLCN: involved in, ISS

enteric nervous system development (biological process, GO:0048484)
- PHACTR4: involved in, ISS

entrainment of circadian clock (biological process, GO:0009649)
- CHRM1: involved in, ISS (occurs in pinealocyte)
- GNA11: involved in, ISS (occurs in pinealocyte)
- GNA14: involved in, ISS (occurs in pinealocyte)

entrainment of circadian clock by photoperiod (biological process, GO:0043153)
- PPP1CB: involved in, ISS
- ID2: involved in, ISS

eosinophil degranulation (biological process, GO:0043308)
- VAMP7: involved in, ISS PMID:14993220

ephrin receptor signaling pathway (biological process, GO:0048013)
- NGEF (Ephexin-1): involved in, ISS

epidermis development (biological process, GO:0008544)
- GRHL1 (Grainyhead-like protein 1 homolog): involved in, ISS
- ATP2C1: involved in, ISS

epigenetic regulation of gene expression (biological process, GO:0040029)
- RNF2 (E3 ubiquitin-protein ligase RING2): involved in, ISS
- RNF8: involved in, ISS
- LOC100450433 (Uncharacterized protein): involved in, ISS
- SIRT2: involved in, ISS
- MTF2 (Metal-response element-binding transcription factor 2): involved in, ISS

epithelial cell differentiation (biological process, GO:0030855)
- TGFB2: acts upstream of, ISS

epithelial cell differentiation involved in mammary gland alveolus development (biological process, GO:0061030)
- ID2: involved in, ISS

epithelial cell proliferation (biological process, GO:0050673)
- Q5R9Q8: involved in, ISS

epithelial cell proliferation involved in renal tubule morphogenesis (biological process, GO:2001013)
- MEF2C: involved in, ISS
- DKFZp459G172: involved in, ISS

epithelial structure maintenance (biological process, GO:0010669)
- CXADR: involved in, ISS
- ILDR1 (Immunoglobulin-like domain-containing receptor 1): involved in, ISS

epithelial to mesenchymal transition (biological process, GO:0001837)
- DDX5: involved in, ISS
- TGFB2: involved in, ISS
- CUL7: involved in, ISS
- SLC39A6: involved in, ISS
- LOXL2: involved in, ISS

epoxygenase P450 pathway (biological process, GO:0019373)
- DKFZp469M2229: involved in, ISS

erythrocyte development (biological process, GO:0048821)
- DKFZp468I1913: involved in, ISS PMID:15661395
- DMTN: involved in, ISS

erythrocyte differentiation (biological process, GO:0030218)
- SLC25A5: involved in, ISS
- UBA5 (Ubiquitin-like modifier-activating enzyme 5): involved in, ISS
- JAK2: involved in, ISS
- ATP5IF1 (ATPase inhibitor, mitochondrial): involved in, ISS
- HSPA9: involved in, ISS

erythrocyte enucleation (biological process, GO:0043131)
- NEMP1 (Nuclear envelope integral membrane protein 1): involved in, ISS

erythrocyte maturation (biological process, GO:0043249)
- NEMP1: involved in, ISS

establishment of centrosome localization (biological process, GO:0051660)
- MISP: involved in, ISS

establishment of endothelial barrier (biological process, GO:0061028)
- RAP1B: involved in, ISS

establishment of epithelial cell apical/basal polarity (biological process, GO:0045198)
- RHOA: involved in, ISS

establishment of epithelial cell polarity (biological process, GO:0090162)
- FERMT1: involved in, ISS

establishment of mitotic sister chromatid cohesion (biological process, GO:0034087)
- NAA50: involved in, ISS

establishment of mitotic spindle orientation (biological process, GO:0000132)
- CCDC66: involved in, ISS
- KAT5: involved in, ISS
- MAPRE1: involved in, ISS

establishment of neuroblast polarity (biological process, GO:0045200)
- FGF13: involved in, ISS
- RAB10: involved in, ISS

establishment of protein localization (biological process, GO:0045184)
- PDZD7: acts upstream of or within, ISS

establishment of protein localization to endoplasmic reticulum membrane (biological process, GO:0097051)
- RAB10: involved in, ISS

establishment of protein localization to extracellular region (biological process, GO:0035592)
- LRRC32 (Transforming growth factor beta activator LRRC32): involved in, ISS

establishment or maintenance of actin cytoskeleton polarity (biological process, GO:0030950)
- AQP1: involved in, ISS

estrogen metabolic process (biological process, GO:0008210)
- CYP1A2 (Cytochrome P450 1A2): involved in, ISS

estrogen receptor signaling pathway (biological process, GO:0030520)
- DDX5: involved in, ISS

ethanolamine transport (biological process, GO:0034229)
- SLC44A2: involved in, ISS

ether lipid biosynthetic process (biological process, GO:0008611)
- FAR1 (Fatty acyl-CoA reductase 1): involved in, ISS

ether lipid metabolic process (biological process, GO:0046485)
- PLAAT3: involved in, ISS
- NCEH1 (Neutral cholesterol ester hydrolase 1): involved in, ISS

excitatory synapse assembly (biological process, GO:1904861)
- CLSTN3 (Calsyntenin-3): involved in, ISS

execution phase of apoptosis (biological process, GO:0097194)
- CASP8: involved in, ISS

exit from mitosis (biological process, GO:0010458)
- EPS8: involved in, ISS
- CHMP7 (Charged multivesicular body protein 7): involved in, ISS

exocrine pancreas development (biological process, GO:0031017)
- SRP54 (Signal recognition particle subunit SRP54): involved in, ISS

extracellular matrix assembly (biological process, GO:0085029)
- GPM6B (Neuronal membrane glycoprotein M6-b): involved in, ISS
- TGFB1: involved in, ISS

extracellular matrix organization (biological process, GO:0030198)
- IBSP: involved in, ISS

extrinsic apoptotic signaling pathway (biological process, GO:0097191)
- TGFB2: involved in, ISS
- MLLT11 (Protein AF1q): involved in, ISS
- RNF41 (E3 ubiquitin-protein ligase NRDP1): involved in, ISS
- TGFB1: involved in, ISS

eye development (biological process, GO:0001654)
- TGFB2: involved in, ISS
- RAB18: involved in, ISS

face morphogenesis (biological process, GO:0060325)
- TGFB3: involved in, ISS

farnesol catabolic process (biological process, GO:0016488)
- AKR1C3: involved in, ISS

fat cell differentiation (biological process, GO:0045444)
- NR4A2: involved in, ISS
- CLIP3 (CAP-Gly domain-containing linker protein 3): involved in, ISS
- SENP2 (Sentrin-specific protease 2): involved in, ISS

fatty acid beta-oxidation (biological process, GO:0006635)
- ECHS1 (Enoyl-CoA hydratase, mitochondrial): involved in, ISS
- EHHADH (Peroxisomal bifunctional enzyme): involved in, ISS

fatty acid beta-oxidation using acyl-CoA dehydrogenase (biological process, GO:0033539)
- ETFA (Electron transfer flavoprotein subunit alpha, mitochondrial): involved in, ISS
- ETFB (Electron transfer flavoprotein subunit beta): involved in, ISS

fatty acid catabolic process (biological process, GO:0009062)
- ACAD11 (Acyl-CoA dehydrogenase family member 11): involved in, ISS
- ACOX1 (Peroxisomal acyl-coenzyme A oxidase 1): involved in, ISS

fatty acid elongation (biological process, GO:0030497)
- HACD2 (Very-long-chain (3R)-3-hydroxyacyl-CoA dehydratase 2): involved in, ISS
- HACD3 (Very-long-chain (3R)-3-hydroxyacyl-CoA dehydratase 3): involved in, ISS

fatty acid elongation, monounsaturated fatty acid (biological process, GO:0034625)
- ELOVL5 (Very long chain fatty acid elongase 5): involved in, ISS

fatty acid elongation, polyunsaturated fatty acid (biological process, GO:0034626)
- ELOVL5: involved in, ISS

fatty acid homeostasis (biological process, GO:0055089)
- PRKAA1: involved in, ISS
- PRKAA2: involved in, ISS

fatty acid metabolic process (biological process, GO:0006631)
- ACADSB: involved in, ISS
- SGPL1 (Sphingosine-1-phosphate lyase 1): involved in, ISS

fatty acid omega-oxidation (biological process, GO:0010430)
- CYP4V2 (Cytochrome P450 4V2): involved in, ISS

fatty acid oxidation (biological process, GO:0019395)
- ALOX15: involved in, ISS
- ACOX1: involved in, ISS

fertilization (biological process, GO:0009566)
- NELL2: involved in, ISS

fibroblast growth factor receptor signaling pathway (biological process, GO:0008543)
- FLRT3: involved in, ISS
- FGF1: involved in, ISS
- RAB14: involved in, ISS

flagellated sperm motility (biological process, GO:0030317)
- SEPTIN4 (Septin-4): involved in, ISS
- CFAP251: involved in, ISS
- SLC9B2 (Sodium/hydrogen exchanger 9B2): involved in, ISS
- SORD (Sorbitol dehydrogenase): involved in, ISS
- EFCAB6 (EF-hand calcium-binding domain-containing protein 6): involved in, ISS

focal adhesion assembly (biological process, GO:0048041)
- DKFZp459C1015: involved in, ISS
- THSD1 (Thrombospondin type-1 domain-containing protein 1): involved in, ISS
